MPB-Related Complement Cascade Activation
Homo sapiens, Enrichr library Elsevier Pathway Collection

Set type: genes taking part in a curated pathway
Resource: http://www.transgene.ru/disease-pathways/

Genes (12):
C1R, C1S, C2, C3, C3AR1, C4B, C5, C5AR1, C5AR2, FURIN, MBP, MMP25
